ChIP_TRIM28_19339689
Homo sapiens, Harmonizome dataset ESCAPE Omics Signatures of Genes and Proteins for Stem Cells

Study: PMID:19339689
Set type: PubMedID
Association: gene-PubMedID associations by PubMedID of publication reporting gene signature
Measurement: association by data aggregation

Genes (2168):
EIF4G3, OTX1, MRM1, RPS2, NCBP1, MAN2A1, MAP7, GABRA5, ANO6, PRR3, NAV2, RUFY1, RIOX1, ATP6V1B2, ANAPC10, RGL1, RASIP1, BMP7, NQO1, CCNC, CALM1, ITGB4, AGBL5, EID3, ETNK2,
PRKCE, PCDHGB3, SLC66A1, POLG, FAM204A, AARS1, FSAF1, RASSF10, INSM2, PCDHGB1, DYNC1LI2, PITHD1, KLF13, CNN3, RNF24, HYAL2, NOTCH1, CNBP, RASAL2, DSTYK, JAK1, GSK3B, QSOX2, FLRT2, PDXK,
EPHB3, MIPEP, CDC16, DNER, ADAT2, RAB1A, EHD4, NRSN1, DOCK4, NCOR1, ROR2, ATP10A, PCDHGA4, ACAA1, DDX6, APP, LIPT2, CYC1, PTDSS2, AHCYL2, DAP, EEA1, MMADHC, RAB29, RPL14,
MCM8, MDM4, RPS17, OLA1, LRRN2, CFAP20DC, CENPP, PCED1A, APRT, MSH6, IQCE, PAPOLB, ADA, GMEB2, CDC42BPB, REV3L, PPP1R9B, ATXN7L1, FBXO42, GMCL1, FBXW11, C1orf115, POGLUT1, NCKAP5L, GPD1L,
CIDEC, ARF6, CNIH3, RAMP1, RHEB, MRPL49, ABHD8, NSUN2, CABLES1, CDNF, LRWD1, DNA2, ASCL2, INHA, KIT, AKAP1, CLCN3, GPR139, PRKCZ, BICD2, CEP78, PRLR, HIGD2A, RNF6, CFLAR,
HSF4, EYA1, CNKSR3, LRRC8D, ISCA1, B3GALT6, BCL6, KCNJ10, MACROH2A2, CRIP2, DNAAF2, MAP4, PEX16, GBA2, KICS2, ABCA17P, RNF115, IDH2, ASAH1, PINK1, CROT, GP5, ABCB8, OVOL1, KPNA4,
ALKBH2, PRKAR2A, PM20D2, ATG3, ALOXE3, DDX19B, HASPIN, ENDOG, RBM38, ANGPTL4, ARRDC2, ABCC4, PTGES3, ADPRS, ARHGAP26, MTARC2, ACTL6B, HSBP1, RBM22, ECEL1, RASSF7, DYRK3, RASA2, EIF3F, MED14,
NOP16, PRKAA2, BCLAF1, RNF14, CBX3, MRPS24, ROR1, LSM11, FRS2, RFK, OGA, CCT4, CCDC40, BRD3, ATAD2B, LASP1, MAGI1, PLXNC1, CCHCR1, NDUFB8, BRINP2, PSMD11, CDCA4, DLEU7, CXCL14,
C11orf58, ENO3, KLHL28, PPP2R5E, HPDL, MTFR1L, NHEJ1, NHLRC1, PDSS2, CEP68, ARAP1, NHLRC2, REEP5, HMG20A, FAM174A, OSER1, GSR, CRTAP, PCDHGB4, FBXO21, LAMC2, FRAS1, FZD8, IRF2BPL, ALX3,
ANKS1A, BCL11A, PPP1R14A, CLN8, RAX, DUSP3, KCTD15, GALNT2, NRARP, CACUL1, C1QL1, GDNF, MECOM, GOLGA5, AKR7A2, HOXD1, NPTX1, LPCAT4, MEST, PIGW, DNAJC5, CHRNA4, MATCAP1, EARS2, DNAJC4,
PFN1, BAIAP2, ARHGAP45, MROH8, POMGNT2, GNL1, PHPT1, CCNL2, CNP, MECR, KMO, GPR26, LRP10, CC2D1B, FZD4, PDXP, ALAD, PAPSS1, PCDHGA8, PIP4K2C, IBA57, PIGL, CORO6, FAM219B, CABP7,
OSTM1, KIAA1328, TSLIG3C, CYB5B, ADAD1, RHBDL1, DNM1L, CFAP96, ARVCF, GNPDA1, DHX32, NLRX1, HMCN1, HMGN3, CIZ1, ALYREF, B4GALT1, ASS1, CEP135, GTF3C4, PSMC2, BAG2, C20orf96, PCDHGB6, PUM1,
ATPAF2, H3C2, NBN, MYOZ3, PRP4K, CDKN1C, MACIR, P3H4, DDX28, COA8, ACE, APOM, IGFBP4, PRRG4, CAB39L, RNF4, PLEKHA1, PEAK1, GPR85, NFASC, AKAP10, KIFBP, PROC, ATRNL1, CETN3,
ALKBH5, DDX5, ADRA1D, RPAIN, NAA80, FGFR1, ARGLU1, LSM14B, MOB2, ARHGEF4, AGPAT5, ERN1, PREPL, IFT80, FOXC2, MIEF2, POLG2, PPP2R2C, MYO10, RNASE4, HSPE1, COLGALT1, KLHL31, ACOT1, METTL26,
RBM12B, ACVR2A, ADM2, DOLPP1, MYCBP, KCNA6, PCDHGB7, CDK11B, DSCR8, IPO9, ACER3, H4C14, CDC7, CTBP2, RNF167, RCAN1, PLEKHB1, GAPVD1, RAB6A, NELFE, E2F4, GAS2L1, KCNB1, PEBP1, BARX2,
RANBP17, FAM78A, AFG3L1P, CLIC4, ETS1, FARS2, H1-0, DLL1, RPL10A, C2CD2L, AURKA, HAUS1, FBXO27, TESMIN, PCDHB13, GTPBP1, AGO1, EFHD1, DNM1, CDKN2C, HMGA1, PCDHGA12, ARL2BP, MAP7D1, PCDH8,
RCOR2, CTCF, METTL21A, DYNLL2, CRELD2, ADRB1, POGLUT3, COXFA4L3, NTMT1, FAM53A, RBM34, KDSR, NEUROG2, C1QL4, CBLN1, ILKAP, ORAI1, HOXA9, HNRNPDL, RAD54L2, RAE1, ADGRE5, MCPH1, ALG9, P3H2,
KIF5A, NEFL, FGD6, FRAT1, CREB1, CNNM2, COL4A1, FAIM, HACD3, DOK4, RPL17, BOLA1, RCC1, RTRAF, LPCAT1, COG2, NPTX2, FOXD3, CCDC3, EPB41L5, RBMS1, BOK, DEF8, HNRNPA2B1, DLX2,
HSPB1, GAD2, CCDC85B, AMMECR1L, ITGA5, RCE1, ADHFE1, NRP2, DEPDC1B, MAP3K21, CDHR5, ATP1A1, HNRNPAB, JUNB, RET, AHI1, ALS2, RDX, CAMK1D, PRDM16, MTRF1, LOC646862, COX4I1, MCTP1, COPB1,
POU3F1, PEX12, HSPA14, NIPAL2, POLR3E, ADIPOR1, CMC2, PARG, OPN3, RPL27A, PLXDC1, PCDHGA11, DPAGT1, GATC, KIF13A, FJX1, RPTOR, CKLF, FGFBP3, DNAJA1, LMX1B, DCLRE1A, GPRC5C, APBA2, RAD23B,
EPHA7, ATP5IF1, RHOU, CHD9, FHDC1, RABGAP1L, DUSP12, LRRC40, OTUB2, CYGB, CBX2, CDC73, LUC7L3, HSP90AA1, MAP2K3, EAF2, CCNY, LRRC8A, CAMK2B, MATR3, HIPK3, DCAF13, KPNA1, CLK3, DCAKD,
RCBTB1, FBXL15, RSBN1, ADAMTS2, CACNB2, CCP110, P2RY1, C16orf89, DLGAP2, BMP8A, CHD1L, BUB3, MEN1, RNF207, FAM120C, DBF4, MYD88, RGMA, PPP1R12A, CCDC88A, ACTG1, PPP2R1A, MTCH2, KIF23, NUDT3,
ADAM22, CUL4A, FAM185A, EXOC5, GAS1, NPTXR, CHCHD1, MTO1, GRB7, KPNA2, BAG5, ATP5PF, FGF22, FAF1, EAPP, DRC8, EEF2, MCL1, HOXD9, COQ9, PROSER1, PCMT1, PODN, GPA33, PRPF6,
APOC1, CTNNAL1, ADCY1, PTPN18, HIRA, HES5, ATF4, ARL4A, HPS6, DUSP6, EIF4A2, CRY1, H2AX, NPM3, GJA9, RPRD1B, FBXO30, FOXJ2, ATAD3A, CMTR1, KLF9, EEF2KMT, IL10RB, HUNK, RPS20,
DIS3, PDGFC, LURAP1L, DNASE2, AP5M1, ING1, PER2, BABAM2, NCK2, ADRA2C, PTCD1, ITPKC, PAQR8, DEDD, NUDT19, PROS1, NAP1L1, CAPN7, AZI2, LRIG2, CREB3, CDKN2AIP, MIXL1, CYP1B1, NTF4,
PDIA6, MTVR2, RNF11, IL6, DRC9, DSTN, ATG4B, CHRAC1, GOLM1, PENK, ATOH8, ARHGAP44, ANKLE2, ASTN1, PCYT1A, EFTUD2, KIF26B, RIPK1, ERAL1, FSTL4, RANBP2, PPP3CC, GNB1L, PABPC4, C3orf70,
DDAH1, GFPT2, MLLT1, MXD3, NCDN, LOC102288414, PRMT2IP, PTF1A, MGAT2, P3H1, CLCC1, CYREN, LRRCC1, CERT1, RREB1, INKA2, DUSP2, PLA2G2D, RMDN3, ABHD1, AP1G1, PTCH1, DHX9, DAPK3, MAPKAPK3,
EPRS1, CCNA1, LSM2, IGSF21, NNAT, RPS6, ASH2L, A2M, PSPC1, GGA2, OSGEPL1, CATSPER2, POLR2H, CBLN2, HOPX, NFAT5, ATP1A3, RBM12, LYPLA1, AP3B1, RNF44, PDPR, PSTPIP2, IL1RAP, HCCS,
HIGD1A, DPH2, EXOC2, AATF, MINDY2, CTNNB1, LYRM7, RAD23A, NOP9, NR1D1, E2F6, COL15A1, MKRN1, NKAIN3, ITGB1, LTB4R2, PTPN9, ATP5F1C, BPHL, B3GALNT2, DDX18, HSPA4L, IDH1, GALNT14, MTFR1,
ODR4, GNAS, ELMOD2, RPL35, CYP27A1, RBM39, GPCPD1, HOXA10, FAM162A, CRAT, FNDC3B, BCAR3, NTSR2, CCDC50, KLHL9, CREG2, NELFA, ORC2, GBX2, RIPK2, MIX23, GARS1, CD55, CPNE2, LSM6,
LYPD1, COQ5, NEURL1B, ORMDL1, EPB41L4A, CCDC71L, ROCK2, GABPB1, ERO1B, HMGA2, MLF2, PPL, CHAF1A, BID, MAP6, RPL18A, OPA3, EOGT, GAR1, CAPN2, LRRC58, FMNL1, NKX6-2, FSD2, ANAPC13,
EIF2B5, CYLD, NATD1, ARFGAP2, NDFIP2, CERS2, ARF4, NFE2, ZFTA, ITGA3, RER1, ACO2, RNF182, NHLRC3, ASXL1, ROPN1L, CBX4, PRPH, VCF1, PURB, ODC1, GJC1, FAM149B1, CCDC106, TERB1,
OSBPL11, FAM53B, LRRC3B, COL8A2, HEXB, PTPRE, CIPC, MYO5A, IGFBP7, LIN7C, GCH1, CALHM6, AKAP12, CHGB, HIVEP1, PLCG1, RPL37, GGA1, GNPTAB, ANTXR1, GTF2IRD2, ALKBH4, KLHL21, RRP1B, CHST14,
INTS12, CSF1, SLC71A2, C1orf50, PLXND1, LONRF3, MRPS25, IGFBP2, CAB39, BMPR1A, CMTM4, ERGIC2, FDX1, LMX1A, DNAAF19, AKR1B1, PARP1, CNR1, REPIN1, MAB21L2, CHRNB2, ATG16L1, EPC2, NDUFC1, DNMT3B,
KDM1A, DDX20, CDK5, BTBD6, CACNA1B, HMGN2, NFYC, PAWR, IPO11, CALR, GAS6, ANKRD46, RBL1, ARHGEF12, EIF4G2, ENC1, RFC5, DDX31, CDH3, HOMEZ, ASPDH, ABCE1, CFI, HSPA1B, MPLKIP,
NAXE, GSTO2, HNRNPH1, PDIA5, BRD9, BCL11B, NPDC1, ETV6, HSPA4, MAP3K4, RASGRF1, CMPK1, FOXL1, CYRIA, MMAA, CATSPERG, RFFL, GORASP2, MLLT11, BEND5, PTPRG, RPS24, LMNTD2, CAPNS1, PTPN2,
IRX5, KRIT1, DNAJC6, FCHSD1, MEGF9, MRPS30, MYPOP, ERBB2, PACS1, ROCK1, HOXD8, MEX3C, CILK1, ATP6V0B, CNOT6, KCNMB4, MAP3K5, EPC1, CERS1, KEAP1, HLX, CNOT7, GLIPR2, DPYSL2, RGS9BP,
EMX2, CCNQ, FAM110B, ADAMTS8, DLST, AK3, FBXW2, NPAS1, MAP4K5, RABEPK, ARPC5, PLOD1, PTPRU, PROX2, HMGN1, PI4K2B, NADK, GGA3, PTPN3, KLHL27, CDK5RAP1, CLOCK, NSMCE3, PLPP1, ANLN,
CPSF4, HNRNPK, KCNS2, ANAPC7, HCRTR2, JUN, HSD17B8, DTYMK, PPP1R8, KCNK15, RAB10, NEURL1, FKBP6, CDK5R1, EMC8, MCOLN1, BCL2L2, DNAJC11, HYPK, NUDC, FRMD6, IL22RA1, CCNJ, LDLRAP1, EED,
KLHDC4, HLA-DQB1, PDZD8, CLK1, PLCB1, ENOPH1, DEPTOR, DUSP4, COMTD1, GULP1, RAC1, ASPH, PDIK1L, PKD1, NPHP3, HEATR3, DAB1, FN1, GOT2, PRPF38B, KDM3A, NLRP10, RELA, LHFPL6, CBFB,
TLCD3A, KCTD12, MSH4, CDS2, PSD, PCNP, MBOAT7, OLIG1, MALT1, SINHCAF, GNPNAT1, JMY, LMLN, ATP2A3, CPE, CREB3L3, KCTD18, GP1BB, GMNN, HOXA11, EIF3B, KLF1, RBBP5, RCN1, IL6ST,
CINP, XTBD1, CGAS, MRPL40, TOP6BL, KCNJ4, PDCD6IP, HMGXB3, SLX9, DOCK1, FRAT2, PLEKHH2, GIT2, FBXL8, ISL2, HIC1, BHLHE22, CDV3, JUP, MPC1, GSTZ1, ETS2, KATNAL1, MCTS2, CDC42SE1,
MYBL2, COX11, PPM1E, JOSD1, CDR2, IP6K1, ACOT4, CDC37L1, BPNT2, CSNK1D, KDM5B, ATP8B1, HOXA2, PPP3CA, HOXB9, ACOT6, AFG3L2, PCDHGA10, MAPK1, MCHR1, KSR1, PGLS, FAM171B, ARIH1, NRXN2,
CD68, GDF1, BSG, RNF139, NAA16, CCNA2, ARC, RTCB, DIAPH3, PMS1, MACROD2, CA11, C19orf67, HOOK3, LPAR3, EXOSC8, MED25, KCNC3, RNF220, MYBPH, FKBP4, EGR1, GABARAPL2, CDKN2A, PPP1R3C,
MIGA1, RPE, MMP15, ASF1A, CCDC124, AKTIP, CEP120, AMD1, NCBP2, ATG10, PAQR9, MTF2, RCN2, PSMB3, FLT3, RPIA, IMPDH1, GDF6, IARS2, ALG1, IHH, ARF1, ERCC6L2, NR1D2, IKZF1,
CDCA7, PEG3, MLXIP, DNAAF9, KLHL12, CRLF3, PPIB, FKBP10, DCAF10, CLDN4, HS3ST3A1, FOXF1, ALDH7A1, NOTCH2, FLT4, ADORA2B, KIFC3, IFRD2, CASKIN2, RND2, NTN1, LFNG, HAND1, POLH, NEK2,
EVL, MUS81, PFN2, ABTB2, BPNT1, ETF1, KCTD5, RNF149, ETV3, ARMC7, HNRNPLL, GABPA, GOLT1B, ERO1A, SNU13, DFFB, KCNN2, TMEM121B, RELT, NEBL, GLRX, RIMS2, PPP1R35, ACER2, C1QBP,
PTPRM, DISC1, RASL10B, RSPH3, ALAS1, RHOT1, PTRH2, DOCK7, COQ8B, DNALI1, ADAM9, PIM1, ID2, CLCN2, HERPUD2, DNAJB3P, MTRES1, MRPL9, BNIP2, CGA, ARID5A, PABIR1, CBR3, ADH5, RFXAP,
MAP1LC3B, FBXO25, IFT88, MAPRE3, BAG6, FLNB, CCNE2, NUP188, NPY1R, ADRB3, TEX46, IPMK, MAPT, CTNNA1, LETM1, FGF18, EEFSEC, ALG12, HINT2, ARL10, RPL13, BMP2, PHTF1, FIBP, EIF4EBP1,
RGS7, CRTC1, IGFBP3, PSMA3, RPL22, FICD, IER5, NTNG2, DGAT1, DCK, PRSS8, ABCA3, CEP95, CDKN2B, MGAT4C, PEX2, PPP2CA, GNAI2, CARNMT1, ACAD10, NKX2-4, MTA2, KDM2A, ENDOD1, INTS8,
NCAPD3, PODXL, PTMA, HSPA1A, E2F5, ITGAV, AMD1P2, MAP6D1, GOLGA1, EIF3A, CYP20A1, C1orf174, ANAPC11, OSTF1, FBXO9, CITED2, NR2E1, FAM110C, ARMC8, ALS2CL, C9orf50, CHKA, APLP2, INTS11, CA5A,
MIEN1, NR4A2, PPIA, EVC2, TMEM131L, EPOP, MRPL18, DUS2, ABCA2, FLII, HMCES, NEFH, FOXQ1, CDH16, CASP9, CMTM1, MAPK6, HP1BP3, COPRS, CPNE7, PSMG2, PCYT2, DNAJC1, FZD7, MMP14,
MOB3C, CSE1L, CISD1, INAVA, ATG4C, MARS1, PDK2, ATP5F1A, MCRIP2, DLL4, RAB5IF, HOMER1, RAB8A, KIN, DPM1, FAF2, NDUFAB1, ETV4, KARS1, B4GALNT1, EIF5A, COL27A1, ARSB, ME2, MRPL34,
CELF1, FAAP100, RND3, ELOVL6, NDUFA6, PDIA3, PRMT7, FOXM1, COX5A, RABL6, INSIG2, DGKZ, RBMXL2, IER2, DBR1, FUBP1, NAP1L5, AP5S1, FARSA, AXIN2, MAP3K6, EOMES, KANSL2, PCGF6, MAF1,
ARTN, ADAM19, NANOG, ISLR2, NAA15, API5, RAB33B, MTPAP, POFUT4, ECE2, RNF2, CHST11, CELSR3, RAB12, KCNC4, DUSP1, FOXD1, STYXL2, BCOR, NTAN1, RPS19, MASTL, HERC3, DDX19A, GNAQ,
ANKH, EPHB4, CELSR2, EXOC8, PCDHB15, RABIF, PPM1G, GCAT, CACNG2, MCCC2, RNF122, EZR, PERP, ING5, NOTUM, PTGER3, POMT2, PMAIP1, AP3B2, GFRA2, FAM107B, PMEPA1, ANKRD10, PHLDB2, KBTBD7,
LIG4, FZD1, NSFL1C, PITPNB, PSPN, P2RX2, B4GALNT3, AZIN1, KLRG2, CIDEB, KNOP1, MAP3K9, CAMK2D, GSTM1, MZB1, CHERP, ABCD3, PCLO, ARF3, CHST2, RING1, EIF2A, TMEM268, HMGCR, APPBP2,
NUCLEOLIN, MAU2, FGFR4, NUDT22, ELL3, RAD18, MPPE1, AGFG1, C9orf43, DYNC1I1, ENPP4, PRKAB2, RNASEH2C, AMIGO2, PCDHB12, PARD3, PLEKHJ1, PPHLN1, ELAPOR2, HHAT, JAK3, NAT8, ATL1, RALGAPA2, GOLGA7,
NARS2, LYRM4, NDOR1, CHCHD4, POLR1E, CDH4, MESP2, GSPT1, H2BP2, CUL2, BACC1, MAP3K14, CNOT9, ABI1, DSG2, CACHD1, KCTD13, PLAGL1, FOXO1, MTX2, CCDC12, MRFAP1, HS3ST3B1, RNPEP, GPATCH1,
CCDC126, IFRD1, FEM1B, NUMA1, GAB1, KCTD21, DNAJC2, GPR135, LONP1, MRPS7, HINT1, RECQL, COQ10B, ARMC6, LARGE1, CTDP1, HTRA1, MTDH, BHLHE23, JUND, EFR3A, MSI2, NOXO1, ARHGAP31, RHOB,
FITM2, SLC71A1, CDK5R2, GABRA4, PPP1R2, LIPE, DONSON, RUNX1, MRPL33, PHACTR4, CFDP1, MRS2, DENR, CPEB1, JAG1, NAE1, NT5C3A, NKD2, MPND, KANK4, GNPAT, ADGRB2, HLA-A, ADCK1, LRPPRC,
CNIH4, OLIG2, RAB20, RAP2B, MRPL57, MFN1, HS6ST3, CDK6, FANK1, NES, ATF7IP, CSTF1, CBX1, RGS20, HR, P4HTM, POLK, BAG1, GTF3A, RAD9B, LEFTY2, NMT2, ARL13B, NOL3, RPL32,
CRACR2B, DHRS1, BMI1, ANGPTL6, PROKR1, PFKFB3, POLR2C, CHAMP1, BCAR1, RASL10A, RDH10, MAP2K5, MIA3, AMN, ABLIM2, DCTN2, NCOA5, DAP3, PCDHGB2, EIF4H, CKB, OPA1, EID1, DESI2, CISH,
RADIL, DHCR24, RAB23, PCID2, FZD2, ASTL, FAM3C, ATP6V1F, EIF4E3, FOXJ3, NECTIN1, PKP4, RNF13, KCNA3, CIAPIN1, CDC5L, DCUN1D2, TENT2, IER5L, FBXL2, GPSM2, ROBO4, AKAP19, JOSD2, MTMR9,
MSC, COIL, PCNX1, METTL5, KDM4C, ADCY9, BAMBI, ARL2, POPDC3, EMILIN2, DYM, IMPACT, ARIH2, HAUS4, AHDC1, CTXN1, PPA1, CNNM3, HEXA, ENKD1, PCDHGA5, MAPRE2, PRKAG2, GATA6, AGPAT2,
IGFBPL1, DACT2, LRP4, PDCD7, AJUBA, RIF1, C5orf24, IMP3, RAF1, RNF180, CHST8, RIN3, PHAF1, ERLIN1, MSL1, ANKRD27, PHLDB1, LIG3, CCPG1, CIBAR1, PSMA7, EPM2AIP1, PCNX3, ECD, CAMKV,
EVX1, LHX2, ANKRD37, MTSS1, PALM2AKAP2, HSPA9, NAIF1, HOXA7, IKZF3, RASGRP1, CNOT3, FASN, MBTPS1, RSRC1, BRAT1, PANK4, NIPBL, ELF1, CNNM1, CUX1, ADGRA2, KCNRG, FOXO6, CES3, LNPEP,
AP2B1, CYP2R1, BLM, CD164, CFL1, MAFG, ROGDI, GALR3, RASEF, HTR6, CCDC177, MAGI3, CASTOR3P, CHMP1A, REX1BD, MTMR2, CAVIN3, DMRT1, BLOC1S3, CUX2, PRDM5, PARK7, CHCHD5, HHEX, DHPS,
MPZL1, PTGFRN, PKP2, PDXDC1, DDX59, ACOT2, PRDM4, ALG5, COPS6, RGP1, BMF, RGS19, NPHS2, PEAR1, DSE, DIPK2A, RPS8, GLRX2, PUF60, IRAK1BP1, CA7, BCKDK, KLF5, GPC3, FAAH,
COMMD3, C16orf46, ASPSCR1, GFER, NOG, HACE1, AUH, NUP50, ADO, PPP6C, CNOT2, RFC1, TAFA4, PXDC1, LRRK2, OBI1, B4GALT3, DNLZ, CCSER2, HYCC1, KCNK1, HENMT1, MFSD11, RNF151, PROSER2,
CA2, MTNAP1, EZH2, ATPAF1, MOV10L1, EBF1, FZD5, AMH, CDT1, MRPL3, FAM181B, ANKRD54, OPTN, EMILIN1, AGO3, FOXE3, CCNG2, BMPR2, TAMALIN, PACSIN1, GIGYF2, FGF20, CLNS1A, ANKRD13A, PKM,
MYL12A, RASGEF1B, OXCT1, CDK19, RPP14, CHMP5, RPN2, CTNNA3, DCUN1D5, KHDRBS1, ATAD2, LYRM2, PRR14, MDFIC, C1orf52, KHDC3L, AAAS, HOXA1, APBB2, GSTCD, FBXO46, DPPA3, DEAF1, PRRC1, NUP88,
CUL5, NXF1, C1QL2, CPEB3, GGH, CACYBP, GCLC, PIAS4, RMI1, F8A1, B3GNT9, CHPF, LARP6, KY, ARHGDIA, DNAJB4, MAN1A2, PPP1R1A, MOB1B, CRPPA, MRI1, MLC1, RHEBL1, NUDT9, RABGGTB,
FBN2, ADAMTSL4, ALDH1A2, HMX2, GNAL, PEX11B, MRPS26, KCTD8, MTUS1, IFITM3, IFITM1, DCLK2, ATE1, MICU2, IZUMO4, CCDC125, TENT4A, CD47, LTB4R, RAMP2, INA, G0S2, RTN4RL1, ELOVL4, CDH24,
NUP43, MDH2, DPP6, LETMD1, NOL7, AGGF1, PSMA4, REXO2, EVC, ABCC5, DDX4, DNAJC16, MADD, ABCG2, PTBP1, KLF16, AP5B1, CFAP418, MME, DPH1, DYNC2H1, GTF2F2, HOOK2, LBX1, EHD3,
GPATCH3, FBXL6, GNA13, DNAJC8, ERI1, ACSL3, AMBRA1, PTTG1IP, RPS15A, NPR3, FBXL4, POU2F1, OSR2, PIK3CB, AMER2, MBD2, CHML, NVL, EPN2, GRAMD1A, PHKB, FBXO7, EXOSC6, GALR2, PDCD2,
GPR180, RASSF5, RPS10, GPC1, DENND5B, LAMA1, PTPA, ABCG1, MRPS31, IST1, NDEL1, RANBP1, ARMC1, AAGAB, MFSD2A, MLH1, CKAP2, GPT2, HS6ST1, ARRB2, POFUT2, IL6R, CDKN1B, PDE4DIP, FBLN1,
LMTK1, ADD3, B4GALT2, BMPER, GOLPH3, COPG2, PNRC1, IQSEC3, HAS3, LARGE2, PANX1, ESYT3, JPH3, HSPA1L, KLF10, OLFM2, CDC25A, LRRC59, PTP4A1, RRAD, MSX2, ANKIB1, RPL28, RPL36AL, PHOSPHO2,
MB21D2, KIAA0319L, CHFR, ELAVL2, LRIG1, BRAP, CMTM3, CHCHD6, ENOX1, DCP1B, RRS1, GINS3, CD151, ARL4C, NEO1, COLGALT2, BRCA2, HYAL3, EXOSC3, CPT1C, NEFM, RIOK2, EDF1, FGF8, PRDX2,
KDR, PMPCB, POLM, ADPGK, HDGFL3, PAX2, ENTPD4, CHST10, PEX3, EIF4A1, RB1CC1, BIRC6, PPA2, HMOX1, LRFN4, C2CD2, MMS19, C16orf54, PSMD7, CSNK2A1, CSNK2A2, HERC2, RPRML, KDM6A, RPS6KA1,
ANKRD40, OSBPL8, SGF29, ANP32B, CABLES2, CNOT11, PRKCQ, PDYN, MAP10, E2F8, LSM14A, RFWD3, JAGN1, KLHDC1, ATP13A1, PTBP3, C18orf32, CNEP1R1, MMD, CDKL2, ESYT2, DLD, CPNE1, CEBPB, GCK,
NTRK2, MIB2, COMMD7, COX6A1, MAP3K11, PDLIM5, KLF2, BKGD, HSPD1, ACTR1B, QKI, FBXO22, GTF2A2, RNF10, HYI, FAR1, C8orf34, IFITM2, CAPG, CD83, NDUFA13, FAM13B, PHAX, FNDC10, DIS3L2,
GRM6, LYSMD2, RBMX, MTX1, NUTF2, NXPH1, RNF128, NAMPT, PHLDA3, ITFG1, PPP6R3, KCNA7, B3GALNT1, DNAJC21, ERICH1, ARPC5L, GRHL3, NOB1, ANKRD13C, MAP3K1, PGCKA1, GCFC2, RBKS, INTS5, HHIP,
HIF1A, RNASEH2A, NDUFV2, MAGOH, PPM1L, HAND2, RNF170, LRRC41, COX20, FOXE1, COPS5, PCBP3, BCAN, ARFGAP3, RBM6, ASB4, RBM17, DTX4, MTMR3, BANP, PCGF2, GID4, CFL2, NCKIPSD, GLUL,
PIGP, ADRM1, MAT2A, DIS3L, PHF5A, GDPD5, BTBD1, CSNK1A1, KCNN1, PATZ1, RPL7, CCDC69, ACBD6, KIRREL3, FBRSL1, POU4F2, NIPSNAP2, LBR, PANK1, ANTXR2, DYNLL1, LRRC25, HDAC2, MRPL48, EDEM3,
PTGES2, ACAP3, CENPM, NR0B2, GLI3, PIKFYVE, HIF1AN, INO80, PREP, KIAA2013, DNAJB1, DIDO1, SLC61A1, MOB4, COL4A2, CPLX1, NEK7, DNAJB6, LIFR, MAP2K2, HSF2, CENPN, ATP1B1, KRR1, MERTK,
AHCTF1, EFNB2, JAG2, DOLK, MLLT10, OAZ3, NUP98, ITPR3, ACO1, FOXO3, PDE5A, RAB31, C19orf53, CFAP68, RNF7, CLCF1, MEF2A, PI4KA
